Relations of Homo sapiens PTPN13 in curated interaction databases, through Pathway Commons

PTPN13 interacts with ACE2 (BioGRID) [PMID 36057605]; AFDN (BioGRID) [PMID 34079125]; AMOT (BioGRID) [PMID 34079125]; APC (IntAct/HPRD) [PMID 10951583, 17240990]; ARHGAP29 (BioGRID/HPRD) [PMID 9305890]; ARL13B (BioGRID) [PMID 35844135]; ARL15 (BioGRID) [PMID 35844135]; ARL8B (BioGRID) [PMID 35844135]; ATF2 (BIND) [PMID 15546613]; ATG16L1 (BioGRID) [PMID 37689310]; BEX3 (HPRD) [PMID 10544233]; BRD4 (BioGRID) [PMID 30554943]; BRD7 (HPRD) [PMID 10526152]; C11orf52 (BioGRID) [PMID 34079125]; CAV1 (BioGRID) [PMID 34079125]; CBY1 (IntAct/BioGRID) [PMID 27173435]; CCAT1 (BioGRID) [PMID 34431227]; CCDC6 (BioGRID) [PMID 32062451]; CCNF (BioGRID) [PMID 36114006]; CCT8L2 (BioGRID) [PMID 33961781]; CDC25C (IntAct/BioGRID) [PMID 27173435]; CDC42 (BioGRID) [PMID 31871319]; CFAP184 (BioGRID) [PMID 33961781]; CFTR (IntAct) [PMID 36012204]; CGN (IntAct/BioGRID) [PMID 27173435].
PTPN13 interacts with CHUK (BIND) [PMID 15494311]; CRHR1 (BioGRID) [PMID 23576434]; CRIP2 (HPRD) [PMID 12839623]; CTDP1 (IntAct/BioGRID) [PMID 31240132]; CTNNA1 (BioGRID) [PMID 37381005]; CTNNB1 (BioGRID/HPRD) [PMID 10951583]; CUL3 (BioGRID) [PMID 35563538]; CXADR (BioGRID) [PMID 34079125]; DENND1A (IntAct/BioGRID) [PMID 27173435]; DENND4C (IntAct/BioGRID) [PMID 27173435]; DFFB (IntAct/BioGRID) [PMID 28514442, 33961781]; DIRAS2 (BioGRID) [PMID 35173535]; DIRAS3 (BioGRID) [PMID 34079125]; DISC1 (IntAct) [PMID 31413325]; DNAJC5 (BioGRID) [PMID 33957083]; DNM2 (BioGRID) [PMID 26344197]; DSCAM (IntAct) [PMID 35914814]; E2F1 (BIND) [PMID 11799067]; E2F4 (BIND) [PMID 10766737, 11799067, 15525513, 15782160]; EBAG9 (BioGRID) [PMID 34079125]; EEF1AKMT2 (BioGRID) [PMID 33961781]; EFNB1 (BioGRID/HPRD) [PMID 9920925]; EFNB2 (HPRD) [PMID 9920925]; EGFR (IntAct/BioGRID) [PMID 35384245]; EGLN3 (IntAct/BioGRID) [PMID 26972000].
PTPN13 interacts with EIF3F (BioGRID) [PMID 31527668]; EIF4E2 (IntAct/BioGRID) [PMID 27173435]; ENG (BioGRID) [PMID 31540324]; ENTR1 (BioGRID) [PMID 23108400, 29395067]; EP300 (BIND) [PMID 15315758, 15494311]; EPB41L4A (BioGRID) [PMID 34079125]; EPHA1 (IntAct/BioGRID) [PMID 35384245]; EPHA2 (IntAct/BioGRID) [PMID 35384245]; EPHA3 (IntAct/BioGRID) [PMID 35384245]; EPHA4 (IntAct/BioGRID) [PMID 35384245]; EPHA5 (IntAct/BioGRID) [PMID 35384245]; EPHA7 (IntAct/BioGRID) [PMID 35384245]; EPHB2 (IntAct/BioGRID) [PMID 35384245]; EPS15 (IntAct/DIP) [PMID 25728925]; ESR1 (IntAct/BioGRID) [PMID 31527615]; ESR2 (BioGRID) [PMID 29509190]; EVI2A (BioGRID) [PMID 10951583]; FADD (HPRD) [PMID 16498403]; FAS (IntAct/BioGRID/HPRD) [PMID 9079683, 10918185, 12724420, 16187021]; FASLG (BioGRID/HPRD) [PMID 9261095]; FBXL2 (BioGRID) [PMID 23604317]; FBXW11 (BioGRID) [PMID 25515538]; FGFR1 (IntAct/BioGRID) [PMID 35384245]; FLOT1 (BioGRID) [PMID 34079125]; GHR (BioGRID) [PMID 12907755].
PTPN13 interacts with GIGYF1 (IntAct/BioGRID) [PMID 27173435]; GIGYF2 (IntAct/BioGRID) [PMID 27173435]; GIT1 (BioGRID) [PMID 23108400]; GJA1 (BioGRID) [PMID 34079125]; GJD3 (BioGRID) [PMID 34079125]; GNB2 (BioGRID) [PMID 37689310]; GOLGA1 (BioGRID) [PMID 34079125]; GSK3A (BioGRID) [PMID 36779422]; GSK3B (BioGRID) [PMID 36779422]; H3-3A (BIND) [PMID 15616580]; H3-3B (BIND) [PMID 15616580]; H3-4 (BIND) [PMID 15494311]; H4C1 (BIND) [PMID 15616580]; H4C11 (BIND) [PMID 15616580]; H4C12 (BIND) [PMID 15616580]; H4C13 (BIND) [PMID 15616580]; H4C14 (BIND) [PMID 15616580]; H4C15 (BIND) [PMID 15616580]; H4C16 (BIND) [PMID 15616580]; H4C2 (BIND) [PMID 15616580]; H4C3 (BIND) [PMID 15616580]; H4C4 (BIND) [PMID 15616580]; H4C5 (BIND) [PMID 15616580]; H4C6 (BIND) [PMID 15616580]; H4C8 (BIND) [PMID 15616580].
PTPN13 interacts with H4C9 (BIND) [PMID 15616580]; HDAC1 (BioGRID) [PMID 34709266]; HDAC3 (BIND) [PMID 15494311]; HEY1 (BioGRID) [PMID 27129302]; HNF4A (BIND) [PMID 14988562]; HNRNPCL2 (BioGRID) [PMID 33961781]; HNRNPL (BioGRID) [PMID 28611215]; HSPA1A (BioGRID) [PMID 33961781]; HSPA1B (BioGRID) [PMID 33961781]; HSPA2 (BioGRID) [PMID 33961781]; HSPA7 (BioGRID) [PMID 33961781]; IKBKB (BIND) [PMID 15494311]; INPP5E (IntAct/BioGRID) [PMID 27173435]; IRF3 (BIND) [PMID 15315758, 15502848]; JUN (BIND) [PMID 15546613]; KCNK3 (IntAct) [PMID 36012204]; KCTD3 (IntAct/BioGRID) [PMID 27173435]; KDM1A (BioGRID) [PMID 34709266]; KIF13B (IntAct/BioGRID) [PMID 27173435]; KRAS (BioGRID) [PMID 34079125]; KSR1 (IntAct/BioGRID) [PMID 27173435]; LAMP1 (IntAct/BioGRID) [PMID 29568061, 34079125]; LATS1 (IntAct/BioGRID) [PMID 24255178, 34079125]; LATS2 (BioGRID) [PMID 24255178]; LCK (BioGRID) [PMID 34079125].
PTPN13 interacts with LPIN3 (IntAct/BioGRID) [PMID 27173435]; LRFN1 (IntAct/BioGRID) [PMID 27173435]; LRFN4 (IntAct) [PMID 22677168]; LTK (IntAct/BioGRID) [PMID 35384245]; LYN (BioGRID) [PMID 34079125]; MARCKS (BioGRID) [PMID 34079125]; MARK3 (BioGRID) [PMID 29089450]; MAST3 (IntAct/BioGRID) [PMID 27173435]; MBD1 (BIND) [PMID 14633992]; MBD2 (BIND) [PMID 14633992]; MECP2 (BIND) [PMID 14633992]; MIB1 (BioGRID) [PMID 31462741]; MRFAP1L1 (BioGRID) [PMID 33961781]; MTNR1A (IntAct/BioGRID) [PMID 26514267]; NAA40 (BioGRID) [PMID 33916271]; NCOR2 (BIND) [PMID 15494311]; NEURL4 (IntAct) [PMID 29426014]; NF1 (IntAct/BioGRID) [PMID 27173435]; NFKB1 (BIND) [PMID 15494311]; NFKBIA (IntAct/BioGRID/HPRD) [PMID 9882613, 11106428, 14743216, 32912968]; NGFR (HPRD) [PMID 10544233]; NINL (IntAct/BioGRID) [PMID 26638075]; NSD2 (BioGRID) [PMID 24923560]; NTRK1 (IntAct/BioGRID) [PMID 35384245]; NTRK2 (IntAct/BioGRID) [PMID 35384245].
PTPN13 interacts with NTRK3 (IntAct/BioGRID) [PMID 35384245]; OCLN (BioGRID) [PMID 34079125]; PALS1 (IntAct) [PMID 33864728]; PARD3 (BioGRID) [PMID 34079125]; PARP1 (BioGRID) [PMID 35013556]; PCM1 (BioGRID) [PMID 32062451]; PDCD10 (IntAct) [PMID 17657516]; PDLIM4 (IntAct/BioGRID/HPRD) [PMID 9487134, 10826496, 11884147]; PHF21A (BioGRID) [PMID 34709266]; PKHD1 (BioGRID) [PMID 34079125]; PKN2 (IntAct/BioGRID/HPRD) [PMID 11356191]; PLEKHA1 (IntAct/BioGRID/HPRD) [PMID 14516276, 27880917]; PLEKHA2 (IntAct/BioGRID) [PMID 14516276]; PLEKHA4 (BioGRID) [PMID 31091453]; POLR2A (BIND) [PMID 15494311]; PPM1H (IntAct/BioGRID) [PMID 27173435]; PRKACA (HPRD) [PMID 15371306]; PTEN (IntAct/BioGRID) [PMID 27880917, 30631154]; PTPN11 (IntAct) [PMID 35384245]; PTPRA (BioGRID) [PMID 32062451]; QKI (BioGRID) [PMID 33961781]; RAB35 (BioGRID) [PMID 34079125]; RAB7A (BioGRID) [PMID 34432599]; RAC1 (BioGRID) [PMID 31871319]; RAC3 (BioGRID) [PMID 31871319].
PTPN13 interacts with RALGPS2 (IntAct/BioGRID) [PMID 27173435]; RAPGEF1 (BioGRID) [PMID 33961781]; RAPGEF2 (BioGRID) [PMID 25332235]; RAPGEF6 (IntAct/HPRD) [PMID 12095257, 14698303, 17240990]; RASSF10 (IntAct/BioGRID) [PMID 24366813]; RBL2 (BIND) [PMID 10766737, 15525513]; RCOR1 (BioGRID) [PMID 34709266]; RELA (BIND) [PMID 15315758, 15494311]; RET (BioGRID) [PMID 32062451]; RGS2 (IntAct/BioGRID) [PMID 28514442, 33961781]; RHOA (BioGRID) [PMID 31871319]; RHOB (BioGRID) [PMID 31871319, 34079125]; RHOC (BioGRID) [PMID 31871319]; RHOD (BioGRID) [PMID 31871319]; RHOF (BioGRID) [PMID 31871319]; RHOH (BioGRID) [PMID 31871319]; RHOJ (BioGRID) [PMID 31871319]; RHOQ (BioGRID) [PMID 31871319]; RHOU (BioGRID) [PMID 31871319]; RIGI (BioGRID) [PMID 32513696]; RND1 (BioGRID) [PMID 31871319]; RND2 (BioGRID) [PMID 31871319]; RND3 (BioGRID) [PMID 31871319]; RNF146 (IntAct) [PMID 21799911]; RNF43 (BioGRID) [PMID 34702444].
PTPN13 interacts with RTKN (IntAct/BioGRID) [PMID 27173435]; S100A2 (BioGRID) [PMID 33961781]; SFN (IntAct/BioGRID) [PMID 36931259]; SH3PXD2A (IntAct/BioGRID) [PMID 27173435]; SH3RF3 (IntAct/BioGRID) [PMID 27173435]; SIPA1L1 (IntAct/BioGRID) [PMID 27173435]; SQSTM1 (IntAct/DIP) [PMID 24316673]; SRGAP2 (IntAct/BioGRID) [PMID 27173435]; STAU1 (BioGRID) [PMID 36232890]; STK25 (IntAct) [PMID 17657516]; STK26 (BioGRID) [PMID 35271311]; STX6 (BioGRID) [PMID 34079125]; STXBP4 (IntAct/BioGRID) [PMID 27880917]; STYK1 (IntAct/BioGRID) [PMID 35384245]; TANC2 (IntAct/BioGRID) [PMID 27173435]; TBC1D8 (BioGRID) [PMID 33961781]; TMEM17 (IntAct/BioGRID) [PMID 26638075]; TNIP2 (BioGRID) [PMID 27609421]; TRIM72 (BioGRID) [PMID 33961781]; TRIP6 (IntAct/BioGRID/HPRD) [PMID 10400701, 10826496]; TUBA1A (IntAct) [PMID 27291054]; TUBB3 (IntAct) [PMID 27291054]; VIRMA (BioGRID) [PMID 29507755]; YWHAB (IntAct/BioGRID) [PMID 24255178, 36931259]; YWHAE (IntAct/BioGRID) [PMID 35271311, 36931259].
PTPN13 interacts with YWHAG (IntAct/BioGRID) [PMID 35271311, 36931259]; YWHAH (IntAct/BioGRID) [PMID 28514442, 33961781, 36931259]; YWHAQ (IntAct/BioGRID) [PMID 36931259]; YWHAZ (IntAct/BioGRID/HPRD) [PMID 7536343, 35271311, 36931259]; ZBTB21 (IntAct/BioGRID) [PMID 27173435]; ZCCHC10 (BioGRID) [PMID 33961781]; ZFPL1 (BioGRID) [PMID 34079125].